# production of miRNAs involved in gene silencing by miRNA (GO:0035196)

Organism: Caenorhabditis elegans
Source: WormEnrichr library Coexpression Predicted GO Biological Process 2018
Set type: genes predicted for the term from their co-expression with genes already linked to it

Genes (75):
- fzy-1 (WD repeat-containing protein fzy-1)
- lin-54 (CRC domain-containing protein;Protein lin-54)
- tba-1 (Tubulin alpha chain)
- bub-3 (Mitotic checkpoint protein bub-3)
- mcm-4 (DNA replication licensing factor mcm-4)
- hel-1 (Spliceosome RNA helicase DDX39B homolog)
- pcn-1 (Proliferating cell nuclear antigen)
- tftc-3 (TPR_REGION domain-containing protein)
- icp-1 (Inner centromere protein ARK-binding domain-containing protein)
- lmn-1 (Lamin-1)
- tim-1 (Protein timeless homolog)
- npp-8 (Nucleoporin Nup133/Nup155-like C-terminal domain-containing protein;Nucleoporin Nup133/Nup155-like N-terminal domain-containing protein;Nucleoporin_N domain-containing protein)
- lex-1 (Tat-binding homolog 7)
- ani-1 (Anillin-like protein 1)
- ergo-1 (Piwi domain-containing protein;Piwi-like protein ergo-1)
- hsr-9 (Protein hsr-9)
- skp-1 (mammalian SKIP (Ski interacting protein) homolog)
- patr-1 (Protein PAT1 homolog 1)
- slx-1 (Structure-specific endonuclease subunit SLX1 homolog)
- rpa-1 (putative replication factor A 73 kDa subunit)
- him-17 (High Incidence of Males (increased X chromosome loss))
- mcm-7 (DNA replication licensing factor MCM7)
- dpl-1 (Transcription factor dpl-1)
- flh-1 (FLYWCH transcription factor 1)
- lin-35 (Retinoblastoma-like protein homolog lin-35)
- cyb-1 (G2/mitotic-specific cyclin-B1)
- nasp-2 (Tetratricopeptide SHNi-TPR domain-containing protein)
- plk-1 (Serine/threonine-protein kinase plk-1)
- hira-1 (Protein HIRA;Protein HIRA-like C-terminal domain-containing protein)
- F40F8.11 (NADAR domain-containing protein)
- rnr-1 (Ribonucleoside-diphosphate reductase large subunit)
- wdr-5.1 (WD repeat-containing protein wdr-5.1)
- eri-1 (3'-5' exonuclease eri-1)
- emb-5 (Suppressor of Ty 6 homolog)
- imb-2 (Importin N-terminal domain-containing protein)
- npp-10 (Nuclear pore complex protein Nup98)
- isw-1 (Chromatin-remodeling complex ATPase chain isw-1)
- him-10 (Kinetochore protein Nuf2 homolog)
- hcp-6 (Condensin-2 complex subunit hcp-6)
- tdp-1 (Tar DNA-binding protein homolog 1)
- swsn-2.2 (SWI/SNF chromatin-remodeling accessory subunit 2)
- rnr-2 (Ribonucleoside-diphosphate reductase small chain)
- gon-4 (GON-4-like protein)
- zen-4 (Kinesin-like protein)
- ctf-4 (WDHD1/CFT4 second beta-propeller domain-containing protein)
- cdk-1 (Cyclin-dependent kinase 1)
- zyg-12 (Zygote defective protein 12)
- apr-1 (Adenomatous polyposis coli protein;Adenomatous polyposis coli protein-related protein 1)
- ari-1.4 (Ariadne domain-containing protein;RBR-type E3 ubiquitin transferase)
- npp-5 (Nuclear pore complex protein 5)
- ndc-80 (Kinetochore protein ndc-80)
- lin-53 (putative histone-binding protein lin-53)
- act-2 (Actin-2)
- ubq-1 (Ubiquitin-related)
- tlk-1 (Protein kinase domain-containing protein;Serine/threonine-protein kinase tousled-like 1)
- hcf-1 (Host cell factor homolog hcf-1)
- efl-1 (E2F/DP family winged-helix DNA-binding domain-containing protein)
- orc-5 (Origin recognition complex subunit 5 C-terminal domain-containing protein)
- dsh-2 (DiSHevelled related)
- san-1 (BUB1 N-terminal domain-containing protein)
- spt-16 (FACT complex subunit spt-16)
- mes-4 (Histone-lysine N-methyltransferase mes-4)
- T19H12.2 (Acidic leucine-rich nuclear phosphoprotein 32-related protein 2)
- ddx-17 (RNA helicase)
- lrr-1 (PIF1/LRR1 pleckstrin homology domain-containing protein)
- syf-3 (Pre-mRNA-splicing factor Syf1/CRNKL1-like C-terminal HAT-repeats domain-containing protein)
- mcm-10 (Protein MCM10 homolog)
- kle-2 (Condensin-2 complex subunit kle-2)
- pri-1 (DNA primase small subunit)
- ifet-1 (Translational repressor ifet-1)
- cdl-1 (Histone RNA hairpin-binding protein)
- F13B12.1 (IWS1-like protein)
- rpa-2 (Replication protein A C-terminal domain-containing protein)
- zipt-2.4 (Zinc transporter ZIP3)
- capg-2 (CAP-G condensin subunit)
